# primitive neuroectodermal tumor cell line

Organism: Homo sapiens
Source: Harmonizome dataset TISSUES Text-mining Tissue Protein Expression Evidence Scores
Set type: tissue
Association: protein-tissue associations from automated text-mining of biomedical literature
Measurement: association by text-mining

Genes (58):
GLYCTK, LRATD2, NSMCE2, MIR186, EWSR1, RASSF1, CFLAR, CD177, TRIB1, KIF1A, VIPR2, SCG2, KIF1B, PCCA, PPP1R12A, NDUFB9, MTSS1, PDGFC, CGB7, CGB5, DMBT1, CGB3, CGB8, TNFSF10, VEGFB,
DDX19B, CHGB, DCXR, FGFR2, FGFR1, VIPR1, IGF1R, MAP1B, SFRP1, NEFM, ENO2, FHIT, CHGA, TP53, TNIP1, NEFH, PIDD1, NFIC, NFIX, S100A4, NGF, PI3, NRG1, CDKN2A, CASP8,
FADD, IGFBP2, CTNNB1, GLI1, MAP4, FOS, TGFB3, PDPN
